Organism: Homo sapiens
Source: Harmonizome dataset NURSA Protein Complexes
Set type: protein complex
Association: protein-protein complex associations by identification of protein in complex recovered using IP-MS
Measurement: protein complex by immuno-precipitation followed by mass spectrometry

Genes (248):
ANAPC16, SF3B1, RBPJL, SRP14, DYNC1H1, TCP1, TUBAL3, KPNA2, SET, EIF3A, PARP1, FLII, MTA2, TPR, VIM, HSP90B1, TOP2A, ANAPC2, TBL3, HNRNPA1, CCT2, POLR1A, MAML1, ALDOA, CLTCL1,
EXOSC10, EEF2, NPC2, SOD1, CSE1L, CCT6A, EEF1A1, DHX15, CCT8, ANLN, H1-1, POLR1G, TARDBP, ALYREF, DDX52, CDC5L, KLF5, RBM15, HSP90AB1, TALDO1, PKM, RFC4, RPS27A, NUCLEOLIN, MTCL1,
EPRS1, NUP153, HNRNPM, KBTBD7, GTF3C4, AARS1, RACGAP1, DDX23, ACTL6A, RBBP4, PCBP1, DDX3X, EEF1A2, SEPTIN2, CLASP2, DDX17, DCD, EIF3B, RUVBL2, RPS14, TUBB4B, EPPK1, CCT7, RANBP2, HNRNPH2,
UBR5, FUS, SMARCA4, SKP1, RPS8, MATR3, DNM2, HSP90AA1, RCC1, RPLP1, UBA1, FEN1, YBX1, SP1, SFPQ, TUBB, SF3A1, CDC73, FASN, TJP2, LARS1, PEBP1, AHNAK, SIRAL1, MARS1,
TXN, NEK2, PHGDH, H4C16, RANGAP1, CLTC, DYNC1LI1, GANAB, DDX46, SF3B2, CDC23, EIF2S3, EIF5B, EIF2S2, PGD, CNOT12, RAVER1, HSPA5, TOP2B, PCMT1, FLNB, EEF1G, HNRNPA2B1, HSPA1B, TUBA4A,
GTF2I, TAF15, C4B, RBM25, EIF2S1, MVP, ELOA, EMG1, H2AC8, U2AF1, PRKDC, CDC26, ARF1, LMNA, RPL11, HRNR, PRDX1, MDC1, NUMA1, RBM39, SNRNP200, NPM1, U2AF2, COPZ1, MAD1L1,
CNOT3, KIF23, GAPDH, TAF10, RPL18, WDR36, RPL23, RAD21, PCBP2, EIF4A3, RPS19, HNRNPU, PRDX2, NOLC1, HSPD1, RPL24, FZR1, DHX9, ANAPC5, TMPO, ACTB, MSH2, VCP, DDB1, SMC3,
HSPA8, CDC27, DSP, RBPJ, PLOD3, SF3B3, HCFC1, SPTBN1, PRPF8, HNRNPF, GPI, RIF1, VPS28, RFC2, SEPTIN9, ANAPC7, NOTCH2, HNRNPD, SRSF7, EIF5, MAD2L1, ENO1, HNRNPK, SNRPD2, BUB1B,
MAGED2, HSPA1L, ANAPC1, PTBP1, PDIA6, RPL7A, HNRNPA0, TUBA3E, IQGAP1, FLNA, RPL22, INF2, EFTUD2, H2BC10, NSUN6, TRIP13, RUVBL1, TUBA1B, CCAR1, ANAPC10, NONO, SNRPF, CDC16, TP53BP1, CHD4,
POLR2H, CCT3, PSMD2, DSG1, VARS1, HNRNPA3, TCOF1, FIP1L1, ANAPC4, PSMA5, RPS16, SMC1A, RPL8, TRIM28, HDAC2, DDX5, TOP1, SPTAN1, DDX39A, DIDO1, SEPTIN7, CAND1, NAA50

Set: BL1239 (MAML1)
